Organism: Danio rerio
Source: FishEnrichr library GO Biological Process 2018
Set type: genes annotated to a Gene Ontology biological process

Genes (20):
amer1, caprin2, dmxl2, fam53b, fto, lgr4, lypd6, net1, nrarpa, nrarpb, nup62l, rnf146, rnf25, rspo1, rspo2, rspo3, tnksa, tnksb, ugdh, wnt8a

Gene set: positive regulation of canonical Wnt signaling pathway (GO:0090263)
